Organism: Xenopus laevis
Source: Xenbase phenotype annotations

Genes whose perturbation gives this phenotype (3):
- rdh10.S (retinol dehydrogenase 10 S homeolog): morpholino injection PMID:22291023
- sdr16c5.L (short chain dehydrogenase/reductase family 16C member 5 L homeolog): morpholino injection PMID:22291023
- rdh10.L (retinol dehydrogenase 10 L homeolog): morpholino injection PMID:22291023

Phenotype: abnormal development of tail
An abnormal development of the tail.
Identifier: XPO:0131892
